Organism: Gallus gallus
Source: Gene Ontology annotations
Aspect: biological process
Evidence codes: IBA biological aspect of ancestor; IEA electronic annotation

Genes annotated directly (1):
- B4GALT6 (beta-1,4-galactosyltransferase 6): involved in, IBA

Genes annotated directly: involved in, IEA (4):
SPTLC1, KDSR, TM9SF2, ST6GALNAC6

Further genes annotated to more specific terms (11):
- UGT8L (UDP glycosyltransferase 8 like)
- FA2H (fatty acid 2-hydroxylase)
- ST8SIA6 (ST8 alpha-N-acetyl-neuraminide alpha-2,8-sialyltransferase 6)
- B4GALT5 (beta-1,4-galactosyltransferase 5)
- UGCG (UDP-glucose ceramide glucosyltransferase)
- ST3GAL3 (ST3 beta-galactoside alpha-2,3-sialyltransferase 3)
- ST6GALNAC4 (ST6 N-acetylgalactosaminide alpha-2,6-sialyltransferase 4)
- ST3GAL2 (ST3 beta-galactoside alpha-2,3-sialyltransferase 2)
- B4GALT4 (beta-1,4-galactosyltransferase 4)
- GAL3ST1 (galactose-3-O-sulfotransferase 1)
- ST6GALNAC5 (ST6 N-acetylgalactosaminide alpha-2,6-sialyltransferase 5)

GO term: glycosphingolipid biosynthetic process
The chemical reactions and pathways resulting in the formation of a glycosphingolipid, a compound composed of a ceramide backbone covalently linked to at least one carbohydrate moiety.
Identifier: GO:0006688
Synonyms: glycosphingolipid anabolism; glycosphingolipid biosynthesis; glycosphingolipid formation; glycosphingolipid synthesis; glycosylceramide biosynthetic process
Parent terms: is a glycosphingolipid metabolic process; is a glycolipid biosynthetic process; is a sphingolipid biosynthetic process
Child terms with annotated genes: lactosylceramide biosynthetic process (2); ganglioside biosynthetic process (8); globoside biosynthetic process (1); glucosylceramide biosynthetic process (2); galactosylceramide biosynthetic process (3)
